GO term: siRNA binding
Species: Schizosaccharomyces pombe
Database: Gene Ontology annotations
Description: Binding to a small interfering RNA, a 21-23 nucleotide RNA that is processed from double stranded RNA (dsRNA) by an RNAse enzyme.
Identifier: GO:0035197
Synonyms: small interfering RNA binding
Parent terms: is a regulatory RNA binding
Aspect: molecular function
Evidence codes: IBA biological aspect of ancestor; IDA direct assay; NAS non-traceable author statement

Genes annotated directly (3):
- tas3 (RITS complex subunit 3): enables, IDA PMID:14704433
- ago1 (argonaute): enables, IDA PMID:17512405; IDA PMID:24095277; IDA PMID:28541282
- arb2 (argonaute binding protein 2): contributes to, IDA PMID:17310250; IBA

Complexes and other annotated entities (2):
- RITS transcriptional silencing complex: enables, IDA PMID:14704433
- Argonaute siRNA chaperone complex: enables, NAS PMID:17310250
